# autophagy increased

Organism: Caenorhabditis elegans
Source: WormBase phenotype annotations

Animals exhibit increased levels of the process by which their cells digest parts of their own cytoplasm, compared to control.

Genes whose perturbation gives this phenotype (18):
- C06A6.9 (ncRNA): (allele) WBPaper00058749
- daf-16 (Forkhead box protein O): (RNAi) WBPaper00043981
- daf-2 (Insulin-like receptor subunit beta;Protein kinase domain-containing protein;receptor protein-tyrosine kinase): (RNAi) WBPaper00043981
- dlc-1 (Dynein light chain 1, cytoplasmic): (RNAi) WBPaper00038332
- dut-1 (dUTP diphosphatase): (RNAi) WBPaper00038332
- hgrs-1 (Hepatocyte growth factor-regulated tyrosine kinase substrate): (RNAi) WBPaper00026641
- malt-1 (Mucosa-associated lymphoid tissue lymphoma translocation protein 1): (allele) WB:WBVar02159405
- mir-83 (ncRNA): (allele) WBPaper00058749
- pha-4 (Defective pharyngeal development protein 4): (RNAi) WBPaper00043981
- rab-5 (small monomeric GTPase): (RNAi) WBPaper00038458
- rabx-5 (Rab5 GDP/GTP exchange factor): (allele) WBPaper00038458; (RNAi) WBPaper00038458
- rict-1 (RICTOR_N domain-containing protein;Rapamycin-insensitive companion of mTOR domain-containing protein): (allele) WBPaper00058809
- rme-6 (Receptor-mediated endocytosis protein 6): (RNAi) WBPaper00038458
- sgk-1 (Serine/threonine-protein kinase sgk-1): (allele) WBPaper00058809
- skn-1 (BZIP domain-containing protein;Protein skinhead-1): (RNAi) WBPaper00043981
- sphk-1 (Sphingosine kinase 1): (RNAi) WBPaper00043981
- unc-52 (Basement membrane proteoglycan;Basement membrane-specific heparan sulfate proteoglycan core protein;Ig-like domain-containing protein): (RNAi) WBPaper00062653
- vps-34 (Phosphatidylinositol 3-kinase catalytic subunit type 3): (RNAi) WBPaper00041372

Identifier: WBPhenotype:0002282
Parent terms: is a autophagy variant
